Relations of Homo sapiens POLR2B in MSigDB transcription factor motif sets, through Pathway Commons

POLR2B has its expression controlled by NRF1; SP1; STAT5B.